Relations of Homo sapiens GABPA in curated interaction databases, through Pathway Commons

GABPA interacts with A2ML1 (BioGRID) [PMID 33961781]; ACP3 (BioGRID) [PMID 33961781]; ACP7 (BioGRID) [PMID 33961781]; ADGRB2 (IntAct/HPRD) [PMID 16412436]; ALDH1A3 (BioGRID) [PMID 33961781]; ALOX12B (BioGRID) [PMID 33961781]; ANXA3 (BioGRID) [PMID 33961781]; APOD (BioGRID) [PMID 33961781]; APP (BioGRID) [PMID 21832049]; ATF1 (BioGRID/HPRD) [PMID 10585419]; AZGP1 (BioGRID) [PMID 33961781]; C22orf15 (BioGRID) [PMID 33961781]; CALML3 (BioGRID) [PMID 33961781]; CAPNS2 (BioGRID) [PMID 33961781]; CBX3 (BioGRID) [PMID 34079125]; CCL1 (IntAct) [PMID 33179750]; CCL22 (IntAct) [PMID 33179750]; CCL8 (IntAct) [PMID 33179750]; CORO6 (BioGRID) [PMID 33961781]; CPA4 (BioGRID) [PMID 33961781]; CRABP2 (BioGRID) [PMID 33961781]; CREBBP (HPRD) [PMID 9990060]; CST6 (BioGRID) [PMID 33961781]; CTSH (BioGRID) [PMID 33961781]; CTSV (BioGRID) [PMID 33961781].
GABPA interacts with CUTC (BioGRID) [PMID 22863883]; DIABLO (BioGRID) [PMID 22863883]; ELF1 (IntAct/BioGRID) [PMID 35140242]; ELF2 (IntAct/BioGRID) [PMID 35140242]; ELF4 (IntAct/BioGRID) [PMID 35140242]; ELK3 (IntAct/BioGRID) [PMID 35140242]; ELOB (BioGRID) [PMID 31253590]; EP300 (BioGRID/HPRD) [PMID 9990060, 16581781, 17304221]; ESR1 (IntAct/BioGRID) [PMID 31527615]; ESR2 (BioGRID) [PMID 29509190]; ETV3 (IntAct/BioGRID) [PMID 35140242]; EVPL (BioGRID) [PMID 33961781]; FCGBP (BioGRID) [PMID 33961781]; FEV (IntAct/BioGRID) [PMID 35140242]; FHL2 (IntAct/DIP/BioGRID) [PMID 16624878, 33961781]; FOXJ2 (IntAct/BioGRID) [PMID 25609649]; GABPB1 (IntAct/BioGRID/HPRD) [PMID 9016666, 11884602, 11953439, 16412436, 22939629, 26186194 and 4 more]; GABPB2 (IntAct/BioGRID) [PMID 28514442, 32296183, 33961781]; GBX1 (BioGRID) [PMID 33961781]; GDPD3 (BioGRID) [PMID 33961781]; GM2A (BioGRID) [PMID 33961781]; GNE (BioGRID) [PMID 22863883]; GPRASP2 (BioGRID) [PMID 33961781]; GSDMA (BioGRID) [PMID 33961781]; H3-3A (BioGRID) [PMID 36089195].
GABPA interacts with H3-3B (BioGRID) [PMID 36089195]; H3C1 (BioGRID) [PMID 36089195]; H3C10 (BioGRID) [PMID 36089195]; H3C11 (BioGRID) [PMID 36089195]; H3C12 (BioGRID) [PMID 36089195]; H3C2 (BioGRID) [PMID 36089195]; H3C3 (BioGRID) [PMID 36089195]; H3C4 (BioGRID) [PMID 36089195]; H3C6 (BioGRID) [PMID 36089195]; H3C7 (BioGRID) [PMID 36089195]; H3C8 (BioGRID) [PMID 36089195]; HCFC1 (IntAct/BioGRID/HPRD) [PMID 10675337]; HDAC1 (BioGRID) [PMID 17304221]; HNF4A (BIND) [PMID 14988562]; HSPA2 (BioGRID) [PMID 33961781]; IGLL5 (BioGRID) [PMID 33961781]; IL18 (IntAct) [PMID 33179750]; IL23A (IntAct) [PMID 33179750]; IL36G (BioGRID) [PMID 33961781]; IVL (BioGRID) [PMID 33961781]; JUP (BioGRID) [PMID 33961781]; KCTD12 (BioGRID) [PMID 22863883]; KEAP1 (BioGRID) [PMID 17439941, 19424503, 34918396]; KLF12 (IntAct/BioGRID) [PMID 35140242]; KLF16 (IntAct/BioGRID) [PMID 35140242].
GABPA interacts with KLF8 (IntAct/BioGRID) [PMID 35140242]; KLF9 (IntAct/BioGRID) [PMID 35140242]; KLK6 (BioGRID) [PMID 33961781]; KLK7 (BioGRID) [PMID 33961781]; KPNA1 (BioGRID) [PMID 22863883]; KPRP (BioGRID) [PMID 33961781]; LCN2 (BioGRID) [PMID 33961781]; LHX3 (IntAct/BioGRID) [PMID 35140242]; LHX4 (IntAct/BioGRID) [PMID 35140242]; LIMCH1 (BioGRID) [PMID 22863883]; MAX (BIND) [PMID 12808131]; MED1 (BioGRID) [PMID 16574658]; MYC (BIND/BioGRID) [PMID 12808131, 30415952]; NCCRP1 (BioGRID) [PMID 33961781]; NCOA7 (BioGRID) [PMID 22863883]; NFIX (IntAct/BioGRID) [PMID 35140242]; NR2C2 (BioGRID) [PMID 30463901]; NUP43 (BioGRID) [PMID 37689310]; OGT (BioGRID) [PMID 32994395]; ONECUT1 (BIND) [PMID 14988562]; PIN1 (BioGRID) [PMID 34918396]; PINX1 (IntAct/BioGRID) [PMID 21988832]; PKP1 (BioGRID) [PMID 33961781]; PLA2G4D (BioGRID) [PMID 33961781]; PLA2G4E (BioGRID) [PMID 33961781].
GABPA interacts with POF1B (BioGRID) [PMID 33961781]; POLR1G (BioGRID) [PMID 34079125]; PPP2R5A (BioGRID) [PMID 33961781]; PRKN (BioGRID) [PMID 35509820]; PSMD10 (BioGRID) [PMID 33961781]; RAB3GAP1 (BioGRID) [PMID 22863883]; RAB3GAP2 (BioGRID) [PMID 22863883]; S100A14 (BioGRID) [PMID 33961781]; S100A2 (BioGRID) [PMID 33961781]; S100A7 (BioGRID) [PMID 33961781]; S100A7A (BioGRID) [PMID 33961781]; S100A8 (BioGRID) [PMID 33961781]; S100A9 (BioGRID) [PMID 33961781]; S100P (BioGRID) [PMID 33961781]; SERPINA3 (BioGRID) [PMID 33961781]; SERPINA9 (BioGRID) [PMID 33961781]; SERPINB13 (BioGRID) [PMID 33961781]; SERPINB3 (BioGRID) [PMID 33961781]; SERPINB4 (BioGRID) [PMID 33961781]; SERPINB7 (BioGRID) [PMID 33961781]; SMPD3 (BioGRID) [PMID 33961781]; SP1 (IntAct/BioGRID/HPRD) [PMID 11237613]; SP3 (IntAct/BioGRID/HPRD) [PMID 11237613]; SP7 (IntAct/BioGRID) [PMID 35140242]; SPRR1A (BioGRID) [PMID 33961781].
GABPA interacts with SPRR1B (BioGRID) [PMID 33961781]; STK16 (IntAct/BioGRID) [PMID 32296183]; SULT2B1 (BioGRID) [PMID 33961781]; TAF1 (BIND) [PMID 12808131]; TGM1 (BioGRID) [PMID 33961781]; TNFSF4 (IntAct) [PMID 33179750]; TPD52L2 (IntAct/BioGRID) [PMID 28514442, 33961781]; TPD52L3 (BioGRID) [PMID 33961781]; TRIM67 (BioGRID) [PMID 36215168]; TSEN34 (BioGRID) [PMID 22863883]; TYMP (BioGRID) [PMID 33961781]; YEATS4 (IntAct/BioGRID) [PMID 26186194, 28514442, 33961781]; YY1 (BioGRID) [PMID 11953439]; ZC2HC1B (IntAct/BioGRID) [PMID 32296183]; ZNF200 (BioGRID) [PMID 33961781]; ZNF330 (BioGRID) [PMID 34079125].